Pituitary gland - Endothelial cells (cell type enriched in tissue)
Homo sapiens, Human Protein Atlas

Genes (139):
- A4GALT (alpha 1,4-galactosyltransferase (P1PK blood group))
- ACSL5 (acyl-CoA synthetase long chain family member 5)
- ACTN1 (actinin alpha 1)
- ACVRL1 (activin A receptor like type 1)
- ADAM15 (ADAM metallopeptidase domain 15)
- ADCY4 (adenylate cyclase 4)
- ADGRL4 (adhesion G protein-coupled receptor L4)
- ATP10A (ATPase phospholipid transporting 10A (putative))
- ATP11C (ATPase phospholipid transporting 11C (ATP11C blood group))
- BTG3 (BTG anti-proliferation factor 3)
- C1QTNF1 (C1q and TNF related 1)
- CARD6 (caspase recruitment domain family member 6)
- CD93 (CD93 molecule)
- CHST15 (carbohydrate sulfotransferase 15)
- CHST3 (carbohydrate sulfotransferase 3)
- CLEC14A (C-type lectin domain containing 14A)
- CLIC2 (CLIC family member 2)
- CNN3 (calponin 3)
- COL4A1 (collagen type IV alpha 1 chain)
- COL4A2 (collagen type IV alpha 2 chain)
- CYYR1 (cysteine and tyrosine rich 1)
- DENND5A (DENN domain containing 5A)
- DIPK2B (divergent protein kinase domain 2B)
- DOCK6 (dedicator of cytokinesis 6)
- ECSCR (endothelial cell surface expressed chemotaxis and apoptosis regulator)
- EFNA1 (ephrin A1)
- EML3 (EMAP like 3)
- EPAS1 (endothelial PAS domain protein 1)
- EPHA2 (EPH receptor A2)
- EPHB4 (EPH receptor B4)
- ERG (ETS transcription factor ERG)
- ESAM (endothelial cell adhesion molecule)
- ETS1 (ETS proto-oncogene 1, transcription factor)
- FGFRL1 (fibroblast growth factor receptor like 1)
- FHL3 (four and a half LIM domains 3)
- FHOD1 (formin homology 2 domain containing 1)
- FLT1 (fms related receptor tyrosine kinase 1)
- FRMD8 (FERM domain containing 8)
- FSTL1 (follistatin like 1)
- FSTL3 (follistatin like 3)
- GABRE (gamma-aminobutyric acid type A receptor subunit epsilon)
- GALNT18 (polypeptide N-acetylgalactosaminyltransferase 18)
- GFPT2 (glutamine--fructose-6-phosphate transaminase 2)
- GIMAP4 (GTPase, IMAP family member 4)
- GIMAP5 (GTPase, IMAP family member 5)
- GPR4 (G protein-coupled receptor 4)
- GYPC (glycophorin C (Gerbich blood group))
- HLA-E (major histocompatibility complex, class I, E)
- HYAL1 (hyaluronidase 1)
- HYAL2 (hyaluronidase 2)
- ICAM2 (intercellular adhesion molecule 2)
- IGF2BP2 (insulin like growth factor 2 mRNA binding protein 2)
- IGFBP4 (insulin like growth factor binding protein 4)
- IL15RA (interleukin 15 receptor subunit alpha)
- IL1R1 (interleukin 1 receptor type 1)
- IL3RA (interleukin 3 receptor subunit alpha)
- IRAK2 (interleukin 1 receptor associated kinase 2)
- ITGA5 (integrin subunit alpha 5)
- ITGB3 (integrin subunit beta 3)
- ITGB4 (integrin subunit beta 4)
- KIF1C (kinesin family member 1C)
- LAMA5 (laminin subunit alpha 5)
- LCN6 (lipocalin 6)
- LDB2 (LIM domain binding 2)
- LITAF (lipopolysaccharide induced TNF factor)
- LRP10 (LDL receptor related protein 10)
- LRRC8A (leucine rich repeat containing 8 VRAC subunit A)
- MAP3K6 (mitogen-activated protein kinase kinase kinase 6)
- MCAM (melanoma cell adhesion molecule)
- MFGE8 (milk fat globule EGF and factor V/VIII domain containing)
- MLKL (mixed lineage kinase domain like pseudokinase)
- MMRN2 (multimerin 2)
- MSN (moesin)
- MYH9 (myosin heavy chain 9)
- NEDD4 (NEDD4 E3 ubiquitin protein ligase)
- NFKB2 (nuclear factor kappa B subunit 2)
- NOS3 (nitric oxide synthase 3)
- NOSTRIN (nitric oxide synthase trafficking)
- NOTCH4 (notch receptor 4)
- ORAI1 (ORAI calcium release-activated calcium modulator 1)
- PACSIN2 (protein kinase C and casein kinase substrate in neurons 2)
- PDLIM1 (PDZ and LIM domain 1)
- PECAM1 (platelet and endothelial cell adhesion molecule 1)
- PIEZO1 (piezo type mechanosensitive ion channel component 1 (Er blood group))
- PKN3 (protein kinase N3)
- PLEKHG1 (pleckstrin homology and RhoGEF domain containing G1)
- PLEKHG2 (pleckstrin homology and RhoGEF domain containing G2)
- PLEKHO2 (pleckstrin homology domain containing O2)
- PLIN2 (perilipin 2)
- PLVAP (plasmalemma vesicle associated protein)
- PMP22 (peripheral myelin protein 22)
- PPP1R18 (protein phosphatase 1 regulatory subunit 18)
- PXDC1 (PX domain containing 1)
- RAB13 (RAB13, member RAS oncogene family)
- RAMP3 (receptor activity modifying protein 3)
- RASIP1 (Ras interacting protein 1)
- RBMS2 (RNA binding motif single stranded interacting protein 2)
- RBPMS (RNA binding protein, mRNA processing factor)
- RFLNB (refilin B)
- ROBO4 (roundabout guidance receptor 4)
- S100A16 (S100 calcium binding protein A16)
- S1PR1 (sphingosine-1-phosphate receptor 1)
- SAV1 (salvador family WW domain containing protein 1)
- SEMA3F (semaphorin 3F)
- SH2D3C (SH2 domain containing 3C)
- SH3BP2 (SH3 domain binding protein 2)
- SH3PXD2B (SH3 and PX domains 2B)
- SHE (Src homology 2 domain containing E)
- SLC43A3 (solute carrier family 43 member 3)
- SLC66A2 (solute carrier family 66 member 2)
- SLCO2A1 (solute carrier organic anion transporter family member 2A1)
- SPNS2 (SPNS lysolipid transporter 2, sphingosine-1-phosphate)
- SPRY1 (sprouty RTK signaling antagonist 1)
- STOM (stomatin)
- SYNPO (synaptopodin)
- TAGLN2 (transgelin 2)
- TAL1 (TAL bHLH transcription factor 1, erythroid differentiation factor)
- TCIM (transcriptional and immune response regulator)
- TEAD2 (TEA domain transcription factor 2)
- TEAD3 (TEA domain transcription factor 3)
- TEAD4 (TEA domain transcription factor 4)
- TEK (TEK receptor tyrosine kinase)
- TGFBR2 (transforming growth factor beta receptor 2)
- TMEM204 (transmembrane protein 204)
- TMEM255B (transmembrane protein 255B)
- TMEM43 (transmembrane protein 43)
- TNFRSF10A (TNF receptor superfamily member 10a)
- TNFRSF1A (TNF receptor superfamily member 1A)
- TNS1 (tensin 1)
- TNS2 (tensin 2)
- TRIB2 (tribbles pseudokinase 2)
- TRIP10 (thyroid hormone receptor interactor 10)
- UPP1 (uridine phosphorylase 1)
- VEGFC (vascular endothelial growth factor C)
- VWA1 (von Willebrand factor A domain containing 1)
- WWTR1 (WW domain containing transcription regulator 1)
- ZCCHC24 (zinc finger CCHC-type containing 24)
- ZDHHC9 (zDHHC palmitoyltransferase 9)
- ZYX (zyxin)
